# COG2

Organism: Homo sapiens
Source: Enrichr library BioPlex 2017
Set type: proteins that physically interact with the named protein or belong to its complex
Resource: http://bioplex.hms.harvard.edu/

Genes (15):
ALOX5, APLNR, BSG, CA14, CD274, CHRM4, COG3, COG5, COG6, COMMD8, NPY2R, OPRM1, SCN2B, TEKT4, VSIG2
